Organism: Mus musculus
Source: miEAA, miRWalk GO mature

microRNAs (2):
- mmu-miR-146a-5p
- mmu-miR-34a-5p

microRNA set: GO0072602 interleukin 4 secretion
